Lepus tolai: curated Gene Ontology annotations
Source: UniProt-GOA
Evidence codes: ISS sequence or structural similarity

mitochondrial inner membrane (cellular component, GO:0005743)
- MT-CYB (Cytochrome b): located in, ISS
